# Congenital heart disease

Organism: Homo sapiens
Source: DisGeNET, all sources
Class: Congenital Abnormality

Score 0.3 or more (2):
- SMAD2 (SMAD family member 2)
- MYOCD (myocardin)

Score 0.1 to 0.3 (11):
GATA4, ABL1, BBS1, NKX2-5, MTHFR, TBX5, CHDH, TBX20, ZDHHC24, POC1B, STX18-AS1

Score below 0.1, mostly text-mined (253):
VEGFA, CITED2, BMPR2, ISL1, PTPN11, TBX1, GATA6, ZIC3, HAND1, HAND2, MTR, MTRR, PAH, RCAN1, S100B, TNF, TNNI3, ZFPM2, PART1, GATA5, ALDH2, AVP, BMP4, BMPR1A, CBS,
CRP, SLC26A3, EPAS1, FOXC2, GDF1, LCN2, LGALS3, NFATC1, NOTCH1, MAPK1, RAF1, CXCL12, TFAP2B, TGFB1, CXCR4, MKKS, HDAC3, PHOX2B, FIGN, IMPACT, CFC1, DAND5, MIR499A, HOTAIR, RN7SL263P,
NAT2, ABO, ACR, ACTC1, ADAR, ADARB1, GRK2, AHR, ALB, ARSA, BMP2, BRAF, CAD, RUNX1T1, CDH10, CDKN2A, CECR, COL4A1, COL4A2, CRK, CRKL, MAPK14, CST3, ACE, DGCR,
DNMT1, DSCAM, ECE1, EDN1, PHC1, EGF, EGFR, EGR1, ENO2, EPHX1, EPRS1, ETS1, ETS2, EVC, FBN2, FGF10, FGFR1, FGFR2, FOXF1, FOXC1, FLNA, FXN, GALNT1, GHR, GLI1,
GPT, GSTP1, GSTT1, HAS2, HBG1, HHEX, HOXA1, HTC2, IDUA, IGF1, IGFBP7, CCN1, IHH, IL1RN, IL6, IL10, IL11, LRPAP1, SMAD1, SMAD3, SMAD7, MEF2C, MME, MSX1, MYH6,
MYL3, MYL4, NF1, NFKB1, NODAL, NPPB, NTRK3, NUP98, PBX1, SERPINA5, PGF, PNN, POU5F1, PPP1CB, MAPK3, PTGIR, PTX3, OPN1LW, REN, S100A4, SAI1, SCN5A, SELP, SFTPB, SH3BGR,
SHH, SLC8A1, SMARCA1, SMARCA4, SOD2, SPP1, STAT3, TAC1, TAGLN, TBCC, TBX2, TCF21, CRIPTO, TEF, TGFB2, TIMP2, NKX2-1, HIRA, UBE2A, SUMO1, UROD, AVSD1, VWF, GET1, AIMP2,
AXIN2, SRPX, DNAH11, ADAM9, ALDH1A2, APLN, SOCS3, NREP, GRAP2, GDF15, CHD1L, AKAP12, RAPGEF5, ZEB2, MVP, REC8, AKT3, RNF41, DLC1, AHSA1, CORIN, ACKR5, HIC2, HEY2, SMUG1,
PDSS1, RNF19A, CHD5, POLDIP2, KLHL3, HAVCR1, NPHP3, ANKRD1, AHDC1, IRX4, STX18, DGCR8, INO80, BCOR, CASZ1, QRSL1, MESP1, SLC50A1, MIB1, SOX17, LMBR1, CRELD1, CD276, KCTD10, MARCHF3,
SLC24A4, TAMM41, RTN4RL1, PPM1K, RBM24, RBM20, MALAT1, MIR10B, MIR138-1, MIR143, MIR145, MIR184, MIR21, MIR27A, MIR29C, MIR34A, MIR34B, MIR328, PLF, MIR146B, POU5F1P3, POU5F1P4, SFTPA1, MIR545, MIR592,
SFTPA2, MIR873, LOC102724560

UMLS: C0152021
